Fukuyama congenital muscular dystrophy
Rattus norvegicus, Alliance of Genome Resources disease annotations

A congenital muscular dystrophy-dystroglycanopathy type A that is characterized by muscle weakness, failure to thrive, severe intellectual and developmental disability, impaired vision and cardiac abnormalities and has material basis in mutation in the FKTN gene that produces the fukutin protein.

Identifier: DOID:0050559
Synonyms: FCMD; Fukuyama CMD; Fukuyama muscular dystrophy; Fukuyama Syndrome; Fukuyama type cerebromuscular dystrophy; Fukuyama type congenital muscular dystrophy
Parent terms: is a congenital muscular dystrophy-dystroglycanopathy type A
Evidence codes: IEA electronic annotation

Associated genes (2):
- Dag1 (dystroglycan 1): marker via orthology, IEA based on DAG1 (Hsa)
- Fktn (fukutin): implicated via orthology, IEA based on FKTN (Hsa), Fktn (Mmu) | marker via orthology, IEA based on FKTN (Hsa)
